cerebrocostomandibular syndrome
Homo sapiens, Rat Genome Database disease ontology annotations

A syndrome characterized by severe micrognathia, posterior rib and palate defects, and often intellectual disability that has material basis in heterozygous mutation in SNRPB on 20p13.

Identifier: DOID:0111248
Synonyms: CCMS; CCM syndrome; cerebrocostomandibular-like syndrome; cerebro-costo-mandibular syndrome; rib gap defects with micrognathia; SNRPB-RELATED CONDITION
Parent terms: is a autosomal dominant disease; is a intellectual disability; is a syndrome; is a Micrognathism
Evidence codes: EXP inferred from experiment; IAGP association of genotype and phenotype; ISS sequence or structural similarity

Genes annotated directly (2):
- SNRPB (small nuclear ribonucleoprotein polypeptides B and B1): EXP from CTD; IAGP from ClinVar; IAGP from OMIM; 5 more
- MANF (mesencephalic astrocyte derived neurotrophic factor): IAGP from ClinVar PMID:25741868
